GO term: biotin transport
Species: Rattus norvegicus
Database: Gene Ontology annotations
Description: The directed movement of biotin into, out of or within a cell, or between cells, by means of some agent such as a transporter or pore. Biotin is cis-tetrahydro-2-oxothieno(3,4-d)imidazoline-4-valeric acid; the (+) enantiomer is very widely distributed in cells and serves as a carrier in a number of enzymatic beta-carboxylation reactions.
Identifier: GO:0015878
Synonyms: vitamin B7 transport; vitamin H transport
Parent terms: is a monocarboxylic acid transport; is a vitamin transport; is a nitrogen compound transport; is a sulfur compound transport
Child terms with annotated genes: biotin import across plasma membrane (2)
Aspect: biological process
Evidence codes: IBA biological aspect of ancestor; IDA direct assay; IEA electronic annotation; ISO sequence orthology; ISS sequence or structural similarity

Genes annotated directly (3):
- Abcg2 (ATP binding cassette subfamily G member 2): involved in, ISS; ISO
- Slc5a6 (solute carrier family 5 member 6): involved in, IDA PMID:9516450; IBA; IEA; ISO
- Slc27a1 (solute carrier family 27 member 1): involved in, ISO
